Organism: Bos taurus
Source: Gene Ontology annotations
Aspect: biological process
Evidence codes: IEA electronic annotation

Genes annotated directly (1):
- NOTCH1 (notch receptor 1): involved in, IEA

Further genes annotated to more specific terms (1):
- PROX1 (prospero homeobox 1)

GO term: endocardium morphogenesis
The process in which the anatomical structure of the endocardium is generated and organized. The endocardium is an anatomical structure comprised of an endothelium and an extracellular matrix that forms the innermost layer of tissue of the heart, and lines the heart chambers.
Identifier: GO:0003160
Parent terms: is a anatomical structure morphogenesis; part of endocardium development
Child terms with annotated genes: endocardium formation (1)
